Erythroblast, Fetal liver
Homo sapiens, CellMarker 2.0

Cell Ontology: CL:0000765
Papers: Multilineage communication regulates human liver bud development from pluripotency. Nature 2017 (PMID 28614297) | Comparative analysis of cell lineage differentiation during hepatogenesis in humans and mice at the single-cell transcriptome level. Cell research 2020 (PMID 32690901)
Tissue: Fetal liver
Condition: normal

Marker genes (2):
- GYPA (glycophorin A (MNS blood group)): single-cell sequencing (PMID 28614297)
- TFRC (transferrin receptor): reported as CD71; experiment (PMID 32690901)
